Organism: Homo sapiens
Source: Human Phenotype Ontology gene annotations

Genes with this phenotype in their diseases (7):
- COL1A1 (collagen type I alpha 1 chain): Caffey disease (ORPHA:1310, occasional)
- FAM111A (FAM111 trypsin like peptidase A): Autosomal dominant Kenny-Caffey syndrome (ORPHA:93325, very frequent)
- MAN2B1 (mannosidase alpha class 2B member 1): Alpha-mannosidosis, infantile form (ORPHA:309282, occasional)
- PTBP1 (polypyrimidine tract binding protein 1): STAD syndrome (OMIM:621495, 1/26)
- TBCE (tubulin folding cofactor E): Autosomal recessive Kenny-Caffey syndrome (ORPHA:93324, frequent)
- TBXAS1 (thromboxane A synthase 1): ghosal hematodiaphyseal dysplasia (OMIM:231095, 1/1)
- TGFB1 (transforming growth factor beta 1): Camurati-Engelmann disease (ORPHA:1328, very frequent); Camurati-Engelmann disease (OMIM:131300, 21/22)

Phenotype: Cortical thickening of long bone diaphyses
Abnormal thickening of the cortex of the diaphyseal region of long bones.
Identifier: HP:0005791
Parent terms: is a Thickened cortex of long bones; is a Abnormal diaphysis morphology
